cell periphery
Homo sapiens, Harmonizome dataset COMPARTMENTS Experimental Protein Localization Evidence Scores

The part of a cell encompassing the cell cortex, the plasma membrane, and any external encapsulating structures. (Gene Ontology, GO_0071944)

Set type: cellular component
Association: protein-cellular component associations by integrating evidence from experimental studies
Measurement: association by data aggregation

Genes (913):
SLC41A3, FZD6, SLC16A3, MAP4, UBR2, PDHX, SLC1A5, PRKCA, EZR, ADD1, IKZF3, BAG3, TEX35, STX18, B2M, EGFR, ZNF655, APBB1, CCDC81, NCS1, CD44, PLD1, FARS2, LCP1, ANKRD13A,
CTNNB1, CAMSAP1, MSN, TMEM43, UBQLN2, FLNA, ADA, GPI, MADD, AHNAK2, EPB41L3, MARCHF7, CCDC124, CKAP5, CDAN1, AMACR, PYGL, ENAH, HPS3, USPL1, ATP6V1C1, GPRC5A, NHERF1, DIAPH3, EBAG9,
HSPB1, ITSN1, CD99L2, RCCD1, AHNAK, AADAT, JPT2, ERBB2, LIMA1, CALD1, NF2, DENND6B, C17orf58, MIR4273, LASP1, RAB13, TMEM245, ELMO3, DCBLD2, PCDHB4, MICALL1, PKP1, QKI, ASPM, TPD52,
NIBAN2, AKT3, NIBAN1, HROB, IRAK4, CEP295, KPTN, PDLIM5, CASP4, ZDHHC5, HES6, GPR156, MDH2, NFE2L2, CUL4B, FBRSL1, FGD1, NUAK2, ZNF503, CDH4, CDH1, ARHGEF1, USP20, USP21, STK17B,
FMNL2, FMNL3, MED28, ZNF18, RELL1, GCLM, YTHDC1, BTN3A3, NELL2, YES1, LAX1, PARP6, SEPTIN3, SEPTIN7, JAG1, AKAP10, NAB1, CROCC, YOD1, EPS8L2, HOMER2, HOMER3, TSG101, MUC1, PDIA5,
SNX9, LNX2, GFRA3, PRMT7, CX3CL1, PRICKLE3, BNIP2, VWA5B1, ARFGAP2, SLC26A8, ADCK5, COQ8B, COBL, SLC46A1, SLC46A3, N4BP2, SMAP1, RPAP3, UBE2C, NQO1, RAB23, FTCD, RPS6KA2, EHBP1L1, TRDN,
GCC1, HYCC1, TTLL5, NUDT16L1, RTN4R, TMEM218, UQCC6, TJP2, CA9, ADAMTSL4, GADL1, HERPUD1, ADRM1, ZNF518B, FSCN1, SLC3A2, GAPDH, TDRKH, TJP1, CCDC144NL, MCOLN1, WNT8A, CBY2, KHDRBS2, ACTR6,
MISP, LRRC69, GPRIN1, PTCD3, GNAS, NT5E, STOML2, S100A2, LONRF3, LONRF1, PFDN1, TRIM44, ZBTB33, ATP8B1, TASOR2, TASOR, BRCA1, NKTR, STX4, NUDCD3, ANKRD11, DDX23, UBE2S, RNF169, RCSD1,
DSG2, MBD3L1, LRCH2, SLBP, ARHGAP33, SLC16A2, COL16A1, OLIG3, OLIG2, PPTC7, TMEM266, DCUN1D2, AVEN, ARK2C, RNF166, PDZD8, ANKEF1, CCDC62, ATG13, GFOD1, LUC7L3, PSMC6, CCBE1, TES, NCBP1,
MLST8, CRYL1, BORCS5, ZNF185, FBLN7, TMEM63B, ARHGEF12, ARHGEF11, VPS8, HENMT1, HAUS7, KATNIP, WASF2, RALGAPA2, PNCK, COPRS, EIF5B, FABP2, FABP5, ACIN1, CCT3, SNAP23, MFAP1, PGAP3, SIRT2,
NPRL2, EIF5, ZC3H11A, PIRT, METAP2, AFG1L, HSH2D, LAMTOR1, IQGAP2, IQGAP1, IL16, ZNF688, HCFC2, ABCB11, VCPIP1, LAMA4, VSIG4, NGEF, SRPK1, SHROOM2, TMEM192, CEP89, RASD2, SCAMP4, TYW3,
OCLN, LY6K, BST2, GPBP1L1, LRRC71, MSH6, ARMC12, OSGEP, DMKN, ORC1, ORC2, SORL1, PTPRN2, ATP2B4, ATP2B3, ATP2B1, GSR, NUP58, RECQL4, PHLDB3, CEP57L1, TIMD4, IL7R, ARHGAP18, TEX9,
PGRMC2, SOCS5, PPP1CB, NFKBIA, AP3B2, C9, WIPF2, TOPBP1, CAVIN1, TBCE, FKBP2, CDV3, DLEU1, STUB1, GK5, SCEL, ZC3HAV1, SUGT1, PIP5K1A, CNNM4, GRAMD1A, YIPF4, SUDS3, ACAP3, PHF20L1,
SPATS2, ZNF79, SUCLG2, STAT2, SPMAP2, KNOP1, USP4, USP2, OXSR1, MYH9, LINS1, BZW2, GTF2I, HIP1R, ANO2, ANO1, TRIM38, C3orf38, USP42, CFAP251, VASP, GPCPD1, PRPF40B, ASH2L, LPIN2,
NUP35, BNC2, ZNF227, RSBN1L, PDS5A, CFAP97, DNAAF1, FAIM, RGP1, CARNMT1, PKD2L2, TBC1D30, GCA, DTYMK, ERBIN, AFDN, HYI, TOLLIP, LRBA, TENT4B, ACOT9, ATP6AP1, IL12RB2, ZDBF2, PLEKHO2,
HINT1, PCDHA1, IL15RA, OAS3, PPP1R42, RDX, CLDN4, COX6B2, CCDC15, RC3H1, TSSC4, ACHE, GNAI2, TMEM97, DDX60L, AAK1, ZRANB3, ERBB3, EIF2B2, TPRN, CFL2, CRYAB, ABCC3, ABCC4, CD9,
CD4, CRTC1, MIMS2, BCAR3, EIF2B3, MYBL1, SRC, SLC22A14, NEO1, DNAJC6, PCLO, MLH1, MIR1273D, PIGX, PIGQ, PIGN, PIGB, SLCO1B3, BCAR1, RASAL2, ZNF20, L1CAM, JAZF1, BTBD8, PLEKHA4,
BRSK1, MCF2L2, SNRK, RABEPK, GPATCH1, SETDB2, PODXL, CCNT2, SLC9A1, RASAL1, MYOF, OSCP1, SEMA3C, TRMT1, PAK1IP1, LZTS2, COG3, FAS, PLCB1, SLC9A3, SETDB1, CCDC97, PRKCZ, SH3PXD2B, NUBP1,
MFSD2A, CD46, CD47, ARF1, CSDE1, ZSWIM8, ZSWIM1, PPP4C, BICD2, FYB1, CD79B, CATSPER2, HAPLN3, TACSTD2, AMPH, ING1, ING5, MIB1, ANKIB1, SIN3B, UQCC1, ULBP2, SLF2, LRP12, LRRIQ3,
ABTB1, NPFFR2, AGGF1, SRA1, FASN, BAIAP2L1, CLMB, AFAP1L1, ITSN2, KDF1, ERCC4, POLR3F, MTPAP, TMEM205, PHGDH, NMT2, SFSWAP, MCTS1, KLF9, KLF5, PRKD1, MCAM, MKRN3, ADAM2, HMGCS1,
DDI2, PROSER2, PVR, NFATC2, DOCK2, IFRD1, SLC45A4, RTL4, DENND1B, SNCG, KLK10, WBP4, CNTD1, OCIAD2, TEKT2, IL13, PEBP1, SNX33, WDR6, CCDC24, STAMBP, PHF7, OGT, DAB2, HSCB,
PKIG, ZDHHC20, ZFP90, CEP15, TASP1, GOLPH3L, NSL1, GTSE1, XPC, ZNF706, PLAA, PLAU, TTLL12, BTN2A1, VANGL1, KCNA6, ZNF2, VIL1, ASAP1, CTNNBIP1, SH3BGR, EFHC1, DYNC1LI1, C14orf93, ARHGAP29,
ARHGAP22, ARHGAP23, TM2D2, SRRM3, OLR1, NMT1, SYNC, AQP4, GPBP1, PALM, EVA1A, STAMBPL1, FAM222A, CNKSR2, UBE3C, PGS1, TPGS2, KIAA1958, FHL1, PAWR, KCNS3, EPB41L4B, CST6, TRAPPC13, DKK3,
DHDDS, EFCAB7, KLHL7, S100A16, S100A12, S100A13, GLRX3, TIGD7, TTC17, CHMP6, SERPINB3, MTM1, CLBA1, CDC42EP4, CDC42EP1, ARHGAP40, SAMD4A, ADSS2, MPHOSPH8, MPHOSPH9, PPP1R13B, SPATA12, GPR142, SLC7A6, WDR12,
CFAP157, NMBR, SLK, TRAPPC14, SLC35F5, TMEM258, SPART, ARB2A, GPR157, ACTN1, SKA3, OTULIN, SRD5A3, RAB3GAP2, BBOF1, LRRC23, CIP2A, TDG, PTPN12, GSDMA, PHACTR4, SLC36A4, ITGA7, TRIML2, ZNF839,
SLC17A5, BOC, EPB41L5, ODC1, SORBS1, OBSCN, ENO3, TTC23, SMPD2, GPATCH2, LIF, COBLL1, ITGA3, EEIG2, CXADR, RRM1, ARL6, ARL3, THEMIS2, BCORL1, SCNN1D, TNFRSF12A, RRP8, LRRC7, BASP1,
SIGLEC10, SLC4A7, SLC4A2, DCTN6, ZNF599, ZNF598, CDCA5, DAAM1, CTXN1, C1QBP, BLTP3B, ITGB8, ITGB7, ITGB5, KNTC1, STRAP, TSPYL2, SLC38A5, BLOC1S6, MARCHF10, IFI30, FSD1L, RILPL1, RAB27B, DENND10,
NHSL3, ALDH3A1, CFAP418, SLC38A7, SLC38A6, RIF1, UBAC1, PDGFC, UBA3, CTSV, CTSF, WWP1, ATP10D, CIAO3, FANCG, FCHSD2, UBXN10, C8orf33, PALM3, SSH1, ESD, PRPF19, RHOA, ALDH1A3, AXIN2,
PRDX6, OPHN1, XPO6, STAG2, SPINT1, PXK, RIOK2, DUS1L, FLACC1, SSH3, ANK2, EXOC7, EXOC1, BSDC1, NPL, SDC4, SDC2, CCDC83, TLN1, SRPRB, MAP4K5, MAP4K1, DCAF16, FLNC, FLNB,
PPP6R3, SYMPK, RPE, CKAP2L, DNAH6, DDX50, ERAP1, RIOK3, PSMD9, PRC1, LMCD1, ICAM1, PSTPIP2, CFAP299, NSFL1C, SPATC1L, KIF17, GLE1, ARL4C, DDAH1, ACAP2, ZNF397, MMACHC, MYO9A, TBC1D5,
MICAL2, SLC39A14, MYO10, NMB, LGALS1, LGALS3, CTPS1, MYO1B, MYO1C, RAPH1, CHD1L, RASSF1, RASSF3, CHD2, GINM1, BFSP1, BFSP2, CDK16, ERC1, OR8S1, DBN1, IL6ST, MPL, CAPS, CAP1,
UTRN, CLCN6, SURF2, GORASP2, PALS1, ABCA7, CCNYL1, HIC2, TDO2, ARHGEF28, MCMBP, RBM33, ANKRD45, CORO2B, CORO2A, VPS50, RSPH3, CFLAR, MLF2, DPYSL2, SPHK1, RNF114, SPN, LUZP6, BRPF1,
IKZF5, MAP2K1, ABCC1, MMP10, WDFY3, FNIP2, HMOX1, TMEM186, LIG4, KRTAP25-1, ZMYND10, PPP2R1B, GNG2, CMTM4, NGFR, KCNC2, PDCD7, ITPRID2, ACLY, NUP43, FZD1, AKAP11, TWF2, ABHD3, ATXN10,
PACRGL, AGRN, CALML5, DHRS7B, LSR, MEPCE, NHERF2, EDNRA, UBE2D1, UBE2D2, UBE2D4, GRK3, CFAP410, CHMP2A, SAMHD1, MARCKS, SPG11, LLGL1, EDNRB, APOB, CCDC59, MET, ZHX2, JMJD4, CCDC8,
DHPS, TRIP6, MRPL44, MRPL42, DFFA, HYLS1, FBXO38, ATP6V0A2, TULP3, MMP15, KIF18B, GSTP1, NCKAP5, ENKD1, C10orf90, PTPN4, FLCN, FCAR, SVIL, CIB1, DNAJB4, TGM2, UBTD1, RNF149, UPF3A,
MAP3K21, PPP1R12B, SLC19A1, PFAS, PYGB, ANXA1, TTF1, CAST, RNF146, RNF145, SYTL2, SQLE, BLVRB, SFN, PAFAH1B2, ARMCX5, SMG9, PAPPA, SLC7A5, CDH2, C5AR1, LRRFIP2, LRRFIP1, GLRX, PPFIBP1,
KIF26B, CGN, TICAM1, NCAM1, CD83, CD81, TRPM4, COMTD1, PKM, SMAGP, CDC42SE2, CTNND1, INCENP
